Set: PMC10025425-mmc3.xlsx-DYRK1A Broad-gene DYRK1A
Species: Homo sapiens
Database: Enrichr library Rummagene kinases
Study: PMC10025425
Set type: gene sets mined from supplementary tables of open-access papers
Resource: https://rummagene.com/

Genes (1802):
AAK1, AARS1, AARSD1, AASDH, ABAT, ABCA12, ABCA3, ABCA4, ABCA7, ABCF1, ACAP3, ACAT1, ACAT2, ACBD3, ACIN1, ACLY, ACOT7, ACOT9, ACP1, ACSL1, ACSL4, ACTA1, ACTG1, ACTL6B, ACTR1A,
ACTR2, ACVR1B, ACVRL1, ADAM10, ADAM12, ADAR, ADARB1, ADCK1, ADCY10, ADD1, ADD2, ADGRA2, AGAP1, AGAP3, AGBL3, AGK, AGL, AGO2, AGPAT1, AGTR1, AHDC1, AKAP11, AKAP12, AKAP8, AKAP8L,
AKAP9, AKR1B1, ALB, ALCAM, ALDH18A1, ALDH9A1, ALS2CL, ALYREF, ANAPC1, ANAPC10, ANAPC2, ANAPC4, ANAPC5, ANAPC7, ANK2, ANK3, ANKRD17, ANKRD26, ANKRD34B, ANO2, ANXA2, ANXA2P2, ANXA6, AP1M1, AP2A1,
AP2A2, AP2B1, AP2M1, AP2S1, AP3B2, AP3D1, AP3M1, AP3S1, AP4E1, APC2, APLP2, APMAP, APP, APTX, ARF1, ARF4, ARF6, ARG1, ARGLU1, ARHGAP20, ARHGEF1, ARHGEF11, ARL6IP4, ARL8A, ARMCX5-GPRASP2,
ARPC2, ARPC4, ARVCF, ASCL1, ASF1A, ASH2L, ASTN2, ASXL2, ATAD3A, ATAD3B, ATAD3C, ATAT1, ATF2, ATG4D, ATP10A, ATP11A, ATP11C, ATP13A1, ATP13A5, ATP1A3, ATP1B1, ATP2C1, ATP5F1A, ATP5F1B, ATP5F1C,
ATP5F1D, ATP5ME, ATP5MG, ATP5MGL, ATP5PD, ATP5PF, ATP5PO, ATP6V0A1, ATP6V1A, ATP6V1B2, ATP6V1D, ATP6V1E1, ATP6V1E2, ATP9A, ATXN2, ATXN2L, AURKAIP1, AZGP1, B2M, BAG6, BANF1, BASP1, BCAS2, BCL2L2, BCLAF1,
BCLAF3, BDP1, BIN1, BLM, BNC2, BRD1, BTBD16, BTBD17, BUB1, BUD31, C1GALT1, C2CD2L, C3, C5AR1, C9, CABLES1, CACHD1, CACNA1H, CADM2, CALM2, CALR, CAMK2D, CAMK2G, CAMKV, CAMSAP1,
CAMSAP2, CAMSAP3, CANX, CAPN5, CAPRIN1, CAPZA1, CAPZA2, CAPZB, CASC3, CASP14, CASP3, CASS4, CASZ1, CAT, CATSPER2, CBLL1, CBLL2, CBX5, CC2D1A, CCDC124, CCDC158, CCDC171, CCDC177, CCDC178, CCDC18,
CCN2, CCNE2, CCT2, CCT3, CCT4, CCT5, CCT6A, CCT7, CCT8, CD274, CDC16, CDC23, CDC25A, CDC26, CDC27, CDC5L, CDH2, CDK20, CDKN2A, CDKN2B, CDON, CDSN, CEBPZ, CELF2, CELF6,
CELSR1, CENPV, CEP164, CEP170, CEP20, CEP89, CERKL, CFAP57, CFAP65, CFHR1, CFHR2, CFL1, CGN, CHCHD3, CHCHD6, CHD1, CHD4, CHD7, CHERP, CHMP1A, CHMP1B, CHMP2A, CHMP2B, CHMP3, CHMP4B,
CHMP4BP1, CHMP5, CHST15, CHSY1, CHTOP, CHURC1-FNTB, CIRBP, CIRSR, CKAP4, CKAP5, CKB, CLASP1, CLASP2, CLCF1, CLINT1, CLIP2, CLMP, CLTA, CLTB, CLTC, CMAS, CMSS1, CMTR1, CNKSR2, CNN3,
CNOT1, CNOT12, CNOT3, CNOT7, CNOT9, CNTLN, CNTNAP1, COL15A1, COL19A1, COL6A1, COPA, COQ6, CORO1C, CORO2B, CORO7, COTL1, COX6C, CPB1, CPD, CPE, CPEB2, CPEB4, CPSF4, CRABP1, CRACD,
CREB1, CREBRF, CRIP2, CRMP1, CRNKL1, CRY1, CSDE1, CSH1, CSH2, CSHL1, CSNK1D, CSNK1E, CSNK1G1, CSNK2A1, CSNK2A3, CST9, CST9L, CST9LP1, CTBP1, CTCF, CTNNA2, CTNNBL1, CTNND1, CTNND2, CTSA,
CTSD, CUL4B, CWC25, CYB5B, CYP2F1, CYP2F2P, DAB2IP, DARS1, DBN1, DCAF10, DCAF7, DCBLD2, DCLK1, DCP1A, DCP1B, DCP2, DCTN2, DCX, DDX1, DDX11, DDX11L8, DDX12P, DDX17, DDX23, DDX24,
DDX28, DDX39B, DDX3X, DDX3Y, DDX41, DDX5, DDX56, DDX6, DECR1, DENND1A, DES, DGKA, DGKE, DGKI, DHCR24, DHCR7, DHX15, DHX30, DHX33, DHX35, DHX36, DHX40, DHX9, DIAPH2, DICER1,
DIO2, DLAT, DLD, DLX6, DMRTB1, DMXL1, DNAAF10, DNAAF4, DNAH10, DNAH3, DNAH5, DNAH8, DNAJA1, DNAJA2, DNAJB6, DNAJC16, DNAJC19, DNAJC7, DNHD1, DOCK3, DOCK6, DOCK7, DPM1, DPY30, DPYSL2,
DPYSL3, DPYSL4, DPYSL5, DSC1, DSCAM, DSG1, DSP, DST, DSTN, DSTYK, DUOX1, DYNC1H1, DYNC1I2, DYNC2H1, DYNC2I1, DYNLL1, DYNLL2, DYRK1A, DYRK2, EBF3, ECPAS, EDC3, EDC4, EDIL3, EEF1D,
EEF1G, EEF2, EFCAB3, EFTUD2, EGFL8, EHBP1, EHD1, EHD2, EIF1AX, EIF1AY, EIF2AK2, EIF2S1, EIF2S2, EIF2S3, EIF2S3B, EIF3G, EIF4A1, EIF4A2, EIF4A3, EIF4E, EIF5, EIF5A, EIF5AL1, EIF5B, ELAVL1,
ELAVL2, ELAVL3, ELAVL4, ELF2, ELMO1, ELOB, ELOC, ELOF1, EMD, ENAH, ENO1, EPB41, EPB41L1, EPB41L3, EPB41L5, EPHA4, EPHA5, EPHB2, EPHB6, EPN1, EPRS1, EPS15L1, EPS8L3, EQTN, ERBB4,
ERC1, ERH, ETV6, EVPL, EWSR1, EXD2, F5, FABP5, FABP5P3, FAM117B, FAM120B, FAM133A, FAM133B, FAM171A1, FAM171A2, FAM177A1, FAM186A, FAM53C, FAR1, FARP1, FARSA, FASN, FAT3, FAT4, FAU,
FBLL1, FBXO16, FCF1, FCN1, FCN2, FEN1, FER1L6, FGL2, FHAD1, FHOD1, FHOD3, FKBP4, FLG2, FLNA, FLOT1, FLOT2, FMNL2, FMO2, FMR1, FN3K, FNBP4, FNTA, FNTB, FOXK1, FRG1,
FRMD4A, FRMD7, FRMPD3, FSCN1, FTSJ3, FUS, FUT7, FXR1, FXR2, FYCO1, FYN, FYTTD1, G3BP1, G3BP2, G6PC1, GABARAPL2, GABRB2, GAK, GAL3ST1, GANAB, GAP43, GAPDH, GAPDHS, GASK1B, GBP4,
GBP7, GCN1, GDAP1L1, GDI1, GDI2, GET4, GFM2, GGT1, GGT2P, GGT3P, GGTLC1, GGTLC2, GGTLC3, GH1, GH2, GK5, GLCCI1, GLT8D1, GMEB2, GNAI1, GNAI2, GNAI3, GNAO1, GNAQ, GNAS,
GNB1, GNB2, GNG2, GNL2, GNL3, GOLGA3, GOLPH3, GPATCH1, GPC2, GPI, GPRASP2, GPRIN1, GPX1, GRAMD1A, GRB2, GRB7, GRIN1, GRIP1, GRK5, GRK6, GRN, GRPEL1, GRSF1, GRWD1, GSDMC,
GSK3B, GSTP1, GTF2F2, GTPBP4, GTSF1, GUCD1, GYG1, GYS1, H1-0, H1-10, H1-3, H1-5, H2AC4, H2AC8, H2AX, H2AZ1, H2BC5, H3-3A, H3-5, HACD3, HADHA, HBB, HBD, HDAC2, HECTD4,
HELB, HERC2, HIP1, HIP1R, HIPK2, HMBOX1, HMGA1, HMGB1, HMGCS1, HNRNPA0, HNRNPA1, HNRNPA1L2, HNRNPA1L3, HNRNPA2B1, HNRNPA3, HNRNPAB, HNRNPC, HNRNPCL1, HNRNPCL2, HNRNPCL4, HNRNPD, HNRNPDL, HNRNPF, HNRNPH1, HNRNPH2,
HNRNPH3, HNRNPK, HNRNPL, HNRNPLL, HNRNPM, HNRNPR, HNRNPU, HNRNPUL1, HNRNPUL2, HOXD4, HP1BP3, HPD, HPX, HS6ST1, HSBP1, HSD17B10, HSD17B12, HSP90AA1, HSP90AA4P, HSP90AB1, HSP90AB3P, HSP90B1, HSP90B2P, HSPA12A, HSPA1A,
HSPA4, HSPA5, HSPA8, HSPA9, HSPB1, HSPD1, HSPH1, HUWE1, HYDIN, HYOU1, IARS1, IDH1, IDH2, IFNL1, IFNL2, IFNL3, IFT81, IGF2BP1, IGF2BP2, IGF2BP3, IGFBP5, IGFN1, IGLL1, IGLL5, IGSF11,
IK, IKZF2, IL18R1, IL20, ILF2, ILF3, IMMT, INA, INCENP, INS, INTS13, INTS2, INTS5, INTS6, INTS8, IQCJ-SCHIP1, IQSEC1, IRF2, ISCU, ISL1, ISL2, ISLR2, ISY1, ISY1-RAB43, ITGB1,
ITM2C, ITPR1, ITSN1, ITSN2, JAK3, JRKL, JUP, KALRN, KANSL1L, KAT8, KCNH6, KCTD12, KCTD19, KDR, KGD4, KHDC4, KHDRBS1, KHDRBS2, KHDRBS3, KHNYN, KHSRP, KIAA2012, KIDINS220, KIF11, KIF21A,
KIF21B, KIF2A, KIF5C, KIRREL3, KLF12, KLHDC10, KLHDC8A, KLHL32, KLK9, KLRC1, KLRC4, KMT2D, KNTC1, KPNA1, KPRP, KRIT1, KRT1, KRT10, KRT13, KRT14, KRT16, KRT17, KRT18, KRT19, KRT2,
KRT222, KRT4, KRT5, KRT6A, KRT6B, KRT6C, KRT73, KRT77, KRT8, KRT9, L1CAM, LACTB, LAMA2, LAMA4, LAMB1, LAMC1, LANCL2, LARP1, LCMT1, LCP2, LDB1, LDHA, LDHB, LEMD2, LGALS7,
LGALS7B, LGI2, LIFR, LIG3, LLPH, LMLN, LNPEP, LOXHD1, LRBA, LRGUK, LRRC15, LRRC30, LRRC47, LRRC59, LRRC8D, LRRK2, LRRN2, LSM12, LSM14A, LSM2, LSM4, LSM6, LSM8, LTV1, LUC7L2,
LY6L, LY96, LYSMD1, LYZ, LZTS1, MACF1, MACO1, MACROH2A1, MADD, MAGOHB, MAN1B1, MAP1A, MAP1B, MAP1LC3A, MAP1LC3B, MAP1LC3B2, MAP1S, MAP2, MAP2K1, MAP3K4, MAP4, MAP4K4, MAP6, MAP7, MAP7D1,
MAPRE2, MARCKS, MARK1, MARK2, MARK3, MATR3, MAZ, MBD3, MBP, MBTD1, MCEE, MDH2, MDK, MDN1, MECP2, MEGF8, METTL17, MEX3A, MFAP1, MGST3, MIA3, MICAL2, MIDEAS, MINAR1, MLC1,
MLF2, MLH3, MMP16, MMUT, MNDA, MON2, MORC2, MPG, MPRIP, MRM1, MROH8, MRPL11, MRPL14, MRPL15, MRPL16, MRPL2, MRPL22, MRPL23, MRPL27, MRPL30, MRPL33, MRPL41, MRPL46, MRPL47, MRPL57,
MRPS11, MRPS12, MRPS14, MRPS18B, MRPS27, MRPS7, MSANTD3-TMEFF1, MSANTD4, MSI1, MSI2, MT-ND1, MTA1, MTCH2, MTCL2, MTCL3, MTDH, MTFR1L, MTREX, MVB12B, MVP, MYCBP2, MYCBPAP, MYH10, MYH15, MYH3,
MYH6, MYH9, MYL12A, MYL12B, MYL6, MYO1A, MYO1D, MYO5A, MYO9A, MYO9B, NACA, NAP1L1, NAPA, NAPB, NAPSA, NARS2, NAT10, NAV1, NAV2, NAV3, NCAM1, NCAPG2, NCBP1, NCBP2, NCBP2L,
NCBP3, NCDN, NCOA5, NCOA6, NCOR2, NDUFA6, NDUFA9, NDUFS7, NEB, NECAP1, NEDD4L, NEFH, NEFL, NEFM, NEIL3, NEK10, NEK8, NES, NET1, NEURL4, NF2, NFASC, NFKB1, NGFR, NHS,
NHSL1, NHSL2, NID1, NIT2, NKAP, NKAPD1, NLGN1, NLRP3, NLRP5, NLRP9, NMT1, NMUR1, NOL12, NOL4, NOM1, NONO, NOP16, NOP56, NOP58, NOVA2, NOX1, NPC1, NPLOC4, NPM1, NPNT,
NRK, NRP1, NSF, NSG1, NSG2, NSUN2, NSUN5, NSUN5P2, NT5DC3, NTNG1, NTRK2, NUCLEOLIN, NUDT16L1, NUDT6, NUFIP2, NUMA1, NUMBL, NUP210L, NXPE2, ODAD2, OGT, ONECUT2, ONECUT3, OPA1, ORC2,
OSBPL5, OSBPL8, OTOGL, OTUB1, OXNAD1, OXSR1, P2RX3, P4HA2, PABPC1, PABPC3, PABPC4, PAFAH1B3, PAK1IP1, PAK2, PAK5, PARP1, PCBP1, PCBP2, PCDH15, PCDHA6, PCDHA8, PCDHB13, PCDHB8, PCDHGB6, PCLO,
PCM1, PCMT1, PCSK1, PCSK1N, PCSK2, PDCD11, PDCD6IP, PDE4A, PDE4D, PDE4DIP, PDE5A, PDE6C, PDIA3, PDIA4, PDZD11, PDZD2, PEG10, PES1, PFKM, PFN1, PFN2, PGAM2, PGAM5, PGK1, PHB1,
PHB2, PHF20, PHF5A, PHF6, PHGDH, PHKA2, PHLPP2, PICALM, PIK3C2A, PILRB, PIN1, PIP, PIP4K2A, PIP4K2B, PIP4P1, PIWIL4, PKD1, PKD1L1, PKM, PKP4, PLCG2, PLD3, PLEC, PLEKHA5, PLEKHA6,
PLEKHH2, PLEKHO1, PLIN2, PLK1, PLXNA4, PMEL, PML, PMS1, PNN, POLA2, POLDIP3, POMK, POU5F2, PPFIA2, PPIA, PPIB, PPIG, PPIL1, PPP1CA, PPP1CB, PPP1CC, PPP1R10, PPP1R3F, PPP2CA, PPP2R1A,
PPP2R2A, PPP3CC, PPP4R3B, PPP6R2, PQBP1, PRAF2, PRDM16, PRDX1, PRDX2, PRDX5, PREX1, PREX2, PRICKLE2, PRKACA, PRKACB, PRKAR1A, PRKAR2A, PRKAR2B, PRKCG, PRKDC, PRKRA, PRMT5, PRMT9, PRP4K, PRPF19,
PRPF3, PRPF31, PRPF38A, PRPF4, PRPF40A, PRPF6, PRPF8, PRPH, PRR3, PRRC2A, PRRC2B, PRRC2C, PRSS1, PRSS2, PRSS3, PRSS3P2, PSD3, PSIP1, PSMC1, PSMC2, PSMD12, PSMD14, PSMD3, PSMD6, PSPC1,
PTBP1, PTBP2, PTBP3, PTDSS1, PTGES3, PTGES3L-AARSD1, PTN, PTPN1, PTPRB, PTPRF, PTPRS, PTRH1, PUF60, PUM1, PUM2, PURA, PWP1, PYGB, PYGO1, PYHIN1, RAB10, RAB11B, RAB11FIP2, RAB19, RAB1A,
RAB2A, RAB2B, RAB32, RAB39A, RAB39B, RAB3C, RAB3GAP2, RAB5B, RAB5C, RAB6A, RAB6B, RAB6C, RAB6D, RAB7A, RABL6, RACK1, RAD51AP2, RAE1, RAI14, RALA, RALBP1, RALY, RAN, RANBP2, RAP1GDS1,
RASAL2, RASGRP1, RB1, RBBP4, RBBP5, RBBP6, RBFA, RBFOX2, RBIS, RBM10, RBM12B, RBM14, RBM14-RBM4, RBM15, RBM15B, RBM17, RBM22, RBM25, RBM39, RBM4, RBM42, RBM45, RBMS1, RBMX, RC3H2,
RCN2, REPS1, RET, RFX3, RGN, RGS10, RHOB, RHOC, RHOJ, RHOT1, RIMS2, RIN2, RIN3, RIPK1, RIPOR2, RNASEL, RNASET2, RNF103-CHMP3, RNF169, RNGTT, RNPS1, RP1, RP9, RPA1, RPA2,
RPA3, RPL10A, RPL11, RPL12, RPL13, RPL13A, RPL14, RPL15, RPL17, RPL18, RPL18A, RPL19, RPL21, RPL22, RPL23, RPL23A, RPL24, RPL26, RPL26L1, RPL27, RPL27A, RPL28, RPL29, RPL3, RPL30,
RPL31, RPL32, RPL34, RPL35A, RPL36, RPL36A, RPL37A, RPL37AP8, RPL38, RPL4, RPL5, RPL6, RPL7, RPL7A, RPL8, RPL9, RPLP0, RPLP0P6, RPLP1, RPLP2, RPN1, RPRD1A, RPS10, RPS11, RPS12,
RPS13, RPS14, RPS15, RPS15A, RPS16, RPS17, RPS18, RPS19, RPS2, RPS20, RPS23, RPS24, RPS25, RPS26, RPS26P11, RPS27, RPS27A, RPS28, RPS29, RPS3, RPS3A, RPS4X, RPS5, RPS6, RPS7,
RPS8, RPS9, RPSA, RPSA2, RRP12, RRP1B, RSBN1L, RSF1, RTCB, RTN1, RTN4, RTRAF, RUBCN, RUFY3, RUNDC3A, RUSC1, RUVBL1, RUVBL2, RYR1, RYR3, S100A11, S100A7, S100A7A, S100A7P3, S100A8,
S100A9, SACS, SAFB, SAFB2, SALL2, SALL3, SAMM50, SAP18, SARM1, SART1, SATB1, SBSN, SCAP, SCAPER, SCCPDH, SCGN, SCIN, SCLT1, SCN9A, SCRN1, SDC3, SDCBP, SDHAF2, SDR9C7, SEC13,
SEC31A, SECISBP2, SELENOS, SEMA4F, SERBP1, SERPINB12, SERPINB3, SERPINB4, SERPINE2, SERTAD1, SESN3, SETD2, SETX, SF3A1, SF3A2, SF3A3, SF3B1, SF3B2, SF3B3, SF3B4, SF3B5, SF3B6, SFPQ, SFRP1, SFSWAP,
SFXN3, SH3GL3, SHBG, SHISA6, SHOC2, SHROOM3, SIPA1L2, SIRPB1, SIRPG, SKP1, SLAMF6, SLC12A6, SLC12A7, SLC1A7, SLC25A1, SLC25A11, SLC25A12, SLC25A13, SLC25A19, SLC25A22, SLC25A3, SLC25A32, SLC25A4, SLC25A43, SLC25A5,
SLC25A51, SLC25A52, SLC38A12, SLC7A2, SLC9C1, SLCO1C1, SLCO2A1, SLIRP, SLIT1, SLMAP, SLTM, SLX9, SMARCA5, SMARCC2, SMG7, SMNDC1, SMU1, SMURF2, SNAP91, SNRNP200, SNRNP40, SNRPA1, SNRPB, SNRPB2, SNRPD1,
SNRPD2, SNRPD3, SNRPE, SNU13, SNW1, SOAT2, SON, SORCS2, SORL1, SOS1, SOS2, SPAST, SPATA31D3, SPDYA, SPECC1L, SPG11, SPON1, SPTAN1, SPTBN1, SPTBN2, SPTBN5, SPZ1, SQSTM1, SRBD1, SRCIN1,
SREBF2, SREK1, SRGAP3, SRP14, SRP9, SRPK1, SRPK2, SRPX, SRRM1, SRRM2, SRRT, SRSF1, SRSF10, SRSF11, SRSF12, SRSF3, SRSF6, SRSF7, SRSF9, SSB, SSBP1, SSBP3, SSTR2, SSX2IP, ST8SIA1,
STAT6, STAU1, STAU2, STK10, STMN2, STON2, STRA6, STRAP, STRBP, STT3B, SUCLG1, SUGP2, SUN2, SYDE2, SYNCRIP, SYNE1, SYNM, SYT1, SYT11, SYT2, SYT4, SYT5, SYT7, SYTL1, SYTL5,
TAB1, TAC1, TAF1, TAF15, TAF1L, TAF2, TAF8, TAGLN3, TANC2, TARDBP, TARS3, TATDN1, TBC1D10B, TBC1D2B, TBCB, TBL1XR1, TBR1, TCEA2, TCERG1, TCOF1, TCP1, TDRD9, TECR, TET1, TEX10,
TFAM, TFB2M, TFCP2, TFE3, TFEC, TGFBI, TGM6, THOC2, THOC5, THOC6, THOC7, THRAP3, THSD1, THSD7A, THYN1, TIMELESS, TIPE1, TJAP1, TLE4, TLR7, TLX1, TMA16, TMEFF1, TMEFF2, TMEM131,
TMEM132A, TMEM132D, TMEM200A, TMEM214, TMEM245, TMEM35A, TMOD2, TMPO, TNFRSF10A, TNFRSF10B, TNFRSF10C, TNFRSF10D, TNIK, TNKS2, TOP1, TOP2B, TOP3B, TP63, TPI1, TPM3, TPTEP2-CSNK1E, TRA2A, TRA2B, TRAF3, TRANK1,
TRAPPC8, TRIM11, TRIM2, TRIM21, TRIM3, TRIM46, TRIM71, TRIP12, TRMT10C, TRMT5, TRPC4, TRPC5, TSC1, TSC2, TSG101, TSLIG3A, TSR1, TSTD2, TTLL5, TTN, TUBA1A, TUBA1B, TUBB, TUBB2A, TUBB2B,
TUBB3, TUBB4A, TUBB4B, TUBGCP2, TUFM, TULP4, TUSC3, TUT4, TVP23B, TVP23C, TVP23C-CDRT4, TWNK, TXN, TXNDC2, TXNDC5, U2SURP, UBA1, UBAP1L, UBAP2L, UBE2E3, UBE2QL1, UBE3A, UBL4A, UBL5, UBP1,
UBR4, UBTF, UCHL1, UGT2B10, UGT2B11, UGT2B15, UGT2B17, UGT2B28, UGT2B4, UGT2B7, UMPS, UNC119, UNC5C, UNC93B1, UPF1, UQCRC2, UQCRQ, USB1, USP10, USP12, USP24, USP31, USP34, USP39, USP47,
USP5, USP6NL, USP7, UST, UTP11, UTP14A, UTP14C, UTY, VAC14, VAMP2, VANGL2, VAPA, VAPB, VASH1, VAT1, VCP, VDAC1, VDAC2, VEZF1, VGF, VIM, VPS13A, VPS18, VPS25, VPS28,
VPS33B, VPS36, VPS37A, VPS4A, VTA1, VWA8, VWF, WBP11, WDFY3, WDHD1, WDR1, WDR37, WDR43, WDR45B, WDR47, WDR5, WDR6, WDR75, WDR77, WDR83, WNT11, WRAP73, WTAP, XIRP2, XPR1,
XRCC1, XRCC5, XRCC6, XRN2, YBX1, YLPM1, YTHDC1, YTHDF2, YWHAB, YWHAE, YWHAG, YWHAH, YWHAQ, YWHAZ, ZBTB40, ZBTB45, ZBTB7A, ZC2HC1A, ZC3HAV1, ZCCHC17, ZCCHC3, ZCCHC8, ZFHX3, ZFP91, ZMYND8,
ZNF12, ZNF148, ZNF22, ZNF263, ZNF268, ZNF281, ZNF287, ZNF292, ZNF318, ZNF326, ZNF329, ZNF385A, ZNF484, ZNF512, ZNF536, ZNF593, ZNF622, ZNF638, ZNF706, ZNF729, ZNF839, ZNF880, ZSCAN5A, ZSCAN5B, ZSCAN5C,
ZSCAN5DP, ZW10
